Organism: Sus scrofa
Source: Gene Ontology annotations
Aspect: cellular component
Evidence codes: IBA biological aspect of ancestor; IEA electronic annotation

Genes annotated directly (6):
- MRE11 (MRE11 homolog, double strand break repair nuclease): colocalizes with, IEA | located in, IEA
- RPA2 (replication protein A2): is active in, IBA
- DCLRE1B (DNA cross-link repair 1B): is active in, IBA | located in, IEA
- KASH5 (KASH domain containing 5): is active in, IBA | located in, IEA
- TP53BP1 (tumor protein p53 binding protein 1): colocalizes with, IEA | located in, IEA
- ATRX (ATRX chromatin remodeler): colocalizes with, IEA | located in, IEA

Genes annotated directly: located in, IEA (63):
- WRN (WRN RecQ like helicase)
- MEN1 (menin 1)
- SMC6 (structural maintenance of chromosomes 6)
- ZBTB10 (zinc finger and BTB domain containing 10)
- LRWD1 (leucine rich repeats and WD repeat domain containing 1)
- TERF2 (telomeric repeat binding factor 2)
- SIRT6 (sirtuin 6)
- TERB1 (telomere repeat binding bouquet formation protein 1)
- NBN (nibrin)
- TEN1 (TEN1 subunit of CST complex)
- TEP1 (telomerase associated protein 1)
- TERB2 (telomere repeat binding bouquet formation protein 2)
- CDK2 (cyclin dependent kinase 2)
- DOT1L (DOT1 like histone lysine methyltransferase)
- TNKS (tankyrase)
- XRCC5 (X-ray repair cross complementing 5)
- NSMCE2 (NSE2 (MMS21) homolog, SMC5-SMC6 complex SUMO ligase)
- TERF2IP (TERF2 interacting protein)
- CTC1 (CST telomere replication complex component 1)
- HDAC2 (histone deacetylase 2)
- STN1 (STN1 subunit of CST complex)
- MUS81 (MUS81 structure-specific endonuclease subunit)
- NSMCE1 (NSE1 homolog, SMC5-SMC6 complex component)
- BRCA2 (BRCA2 DNA repair associated)
- RFFL (ring finger and FYVE like domain containing E3 ubiquitin protein ligase)
- TERF1 (telomeric repeat binding factor 1)
- RTEL1 (regulator of telomere elongation helicase 1)
- ERCC4 (ERCC excision repair 4, endonuclease catalytic subunit)
- MTA2 (metastasis associated 1 family member 2)
- PML (PML nuclear body scaffold)
- HMBOX1 (homeobox containing 1)
- TFIP11 (tuftelin interacting protein 11)
- HAT1 (histone acetyltransferase 1)
- NABP2 (nucleic acid binding protein 2)
- SETX (senataxin)
- DMC1 (DNA meiotic recombinase 1)
- TINF2 (TERF1 interacting nuclear factor 2)
- TERT (telomerase reverse transcriptase)
- RECQL4 (RecQ like helicase 4)
- DNA2 (DNA replication helicase/nuclease 2)
- ZBTB48 (zinc finger and BTB domain containing 48)
- KDM1A (lysine demethylase 1A)
- ZNF827 (zinc finger protein 827)
- RNF8 (ring finger protein 8)
- XRCC1 (X-ray repair cross complementing 1)
- FBXO47 (F-box protein 47)
- EME2 (essential meiotic structure-specific endonuclease subunit 2)
- RBBP7 (RB binding protein 7, chromatin remodeling factor)
- SUN1 (Sad1 and UNC84 domain containing 1)
- WRAP53 (WD repeat containing antisense to TP53)
- UPF1 (UPF1 RNA helicase and ATPase)
- SMC5 (structural maintenance of chromosomes 5)
- DAXX (death domain associated protein)
- ERCC1 (ERCC excision repair 1, endonuclease non-catalytic subunit)
- POT1 (protection of telomeres 1)
- SMG6 (SMG6 nonsense mediated mRNA decay factor)
- RAD50 (RAD50 double strand break repair protein)
- RIF1 (replication timing regulatory factor 1)
- NABP1 (nucleic acid binding protein 1)
- ACD (ACD shelterin complex subunit and telomerase recruitment factor)
- TNKS2 (tankyrase 2)
- PIF1 (PIF1 5'-to-3' DNA helicase)
- NSMCE4A (NSE4 homolog A, SMC5-SMC6 complex component)

Genes annotated directly: colocalizes with, IEA (25):
- ATM (ATM serine/threonine kinase)
- BLM (BLM RecQ like helicase)
- CBX1 (chromobox 1)
- CHEK1 (checkpoint kinase 1)
- CHEK2 (checkpoint kinase 2)
- FEN1 (flap structure-specific endonuclease 1)
- GAR1 (GAR1 ribonucleoprotein)
- H2AX (H2A.X variant histone)
- LRIF1 (ligand dependent nuclear receptor interacting factor 1)
- ORC1 (origin recognition complex subunit 1)
- ORC2 (origin recognition complex subunit 2)
- ORC4 (origin recognition complex subunit 4)
- POLD1 (DNA polymerase delta 1, catalytic subunit)
- POLR2B (RNA polymerase II subunit B)
- PPP1CC (protein phosphatase 1 catalytic subunit gamma)
- PPP1R10 (protein phosphatase 1 regulatory subunit 10)
- SLX4 (SLX4 structure-specific endonuclease subunit)
- SMCHD1 (structural maintenance of chromosomes flexible hinge domain containing 1)
- THOC1 (THO complex subunit 1)
- THOC2 (THO complex subunit 2)
- THOC3 (THO complex subunit 3)
- THOC5 (THO complex subunit 5)
- TOX4 (TOX high mobility group box family member 4)
- WDR82 (WD repeat domain 82)
- WRNIP1 (WRN helicase interacting protein 1)

GO term: chromosome, telomeric region
The end of a linear chromosome, required for the integrity and maintenance of the end. A chromosome telomere usually includes a region of telomerase-encoded repeats the length of which rarely exceeds 20 bp each and that permits the formation of a telomeric loop (T-loop). The telomeric repeat region is usually preceded by a sub-telomeric region that is gene-poor but rich in repetitive elements. Some telomeres only consist of the latter part (for eg. D. melanogaster telomeres).
Identifier: GO:0000781
Parent terms: is a chromosomal region
Child terms with annotated genes: chromosome, subtelomeric region (2); chromosome, telomeric repeat region (11)
